Organism: Mus musculus (genes given as human orthologs)
Source: Harmonizome dataset MPO Gene-Phenotype Associations
Set type: phenotype
Association: gene-phenotype associations from phenotyping studies of knockout mice
Measurement: association by various assays depending on phenotype

Genes (44):
- BARX2 (BARX homeobox 2)
- BEX1 (brain expressed X-linked 1)
- CAPN6 (calpain 6)
- CAV2 (caveolin 2)
- CCL13 (C-C motif chemokine ligand 13)
- CEBPB (CCAAT enhancer binding protein beta)
- COL15A1 (collagen type XV alpha 1 chain)
- COL6A3 (collagen type VI alpha 3 chain)
- CREB1 (cAMP responsive element binding protein 1)
- DMPK (DM1 protein kinase)
- DUSP1 (dual specificity phosphatase 1)
- DYSF (dysferlin)
- FGF6 (fibroblast growth factor 6)
- FOXJ3 (forkhead box J3)
- FOXK1 (forkhead box K1)
- GJA1 (gap junction protein alpha 1)
- GJD4 (gap junction protein delta 4)
- IFNG (interferon gamma)
- IFRD1 (interferon related developmental regulator 1)
- LAMA2 (laminin subunit alpha 2)
- LTN1 (listerin E3 ubiquitin protein ligase 1)
- MAMSTR (MEF2 activating motif and SAP domain containing transcriptional regulator)
- MBNL3 (muscleblind like splicing regulator 3)
- MYF5 (myogenic factor 5)
- MYOD1 (myogenic differentiation 1)
- MYOZ1 (myozenin 1)
- NACA (nascent polypeptide associated complex subunit alpha)
- PAX7 (paired box 7)
- PFKM (phosphofructokinase, muscle)
- PLAU (plasminogen activator, urokinase)
- POMGNT1 (protein O-linked mannose N-acetylglucosaminyltransferase 1 (beta 1,2-))
- POPDC1 (popeye domain cAMP effector 1)
- PTGS2 (prostaglandin-endoperoxide synthase 2)
- RNF5 (ring finger protein 5)
- RPS6KB1 (ribosomal protein S6 kinase B1)
- SCYL1 (SCY1 like pseudokinase 1)
- SELENON (selenoprotein N)
- SGCG (sarcoglycan gamma)
- SOX15 (SRY-box transcription factor 15)
- TRIM32 (tripartite motif containing 32)
- TRIM72 (tripartite motif containing 72)
- WFIKKN1 (WAP, follistatin/kazal, immunoglobulin, kunitz and netrin domain containing 1)
- WFIKKN2 (WAP, follistatin/kazal, immunoglobulin, kunitz and netrin domain containing 2)
- WNT10B (Wnt family member 10B)

Gene set: abnormal muscle regeneration
anomaly in the ability to repair muscle after injury or disease (Mammalian Phenotype Ontology, MP_0000750)
Link: http://www.informatics.jax.org/searches/Phat.cgi?id=MP:0000750
